Cell type: Gastric parietal cell, Stomach, Gastric Cancer
Species: Homo sapiens
Database: CellMarker 2.0
Papers: Single-Cell Genomic Characterization Reveals the Cellular Reprogramming of the Gastric Tumor Microenvironment. Clinical cancer research : an official journal of the American Association for 2020 (PMID 32060101)
Tissue: Stomach
Condition: Gastric Cancer

Marker genes (1):
- CBLIF (cobalamin binding intrinsic factor): reported as GIF; experiment (PMID 32060101)
